Organism: Danio rerio
Source: Gene Ontology annotations
Aspect: biological process
Evidence codes: IBA biological aspect of ancestor

Genes annotated directly (1):
- pole (polymerase (DNA directed), epsilon): involved in, IBA

GO term: DNA replication proofreading
Correction of replication errors by DNA polymerase using a 3'-5' exonuclease activity.
Identifier: GO:0045004
Parent terms: is a DNA repair; is a DNA-templated DNA replication maintenance of fidelity
